Organism: Homo sapiens
Source: Harmonizome dataset JASPAR Predicted Human Transcription Factor Targets 2025
Set type: transcription factor
Association: target gene-transcription factor associations predicted using known transcription factor binding site motifs
Measurement: association by computational motif search

Genes (2500):
MC5R, ZNF200, UBE2QL1, DHRSX, ZBED1, TUBGCP2, CTAG1B, MAGEA1, TTLL12, PPP3CA, ZNF480, LNX1, POTEF, PRR20E, DUX4, PCSK1N, POLR2J3, LRFN1, ACTRT3, PRKAR1B, ANKRD36C, RHOXF2, ANKRD36B, TNIP2, HOXC10,
CTAG2, CASC3, FAM9A, ELFN2, RNF212, SEMA6B, RFPL3, TOR1A, LCN6, POFUT2, PTPRN2, MIA3, EXOC7, TDRP, BEX2, KRT1, SHANK1, AVPR2, SHANK3, H2AB2, EEFSEC, GNG7, SLC75A1, SLCO5A1, TULP1,
PAOX, CDC42EP5, PCGF3, RPL7A, MED22, EGLN3, WIZ, NCAPH2, TBCD, VDR, RAB3B, KRT9, USF2, LRRC3, CRLF2, MAZ, RCAN2, SCYL1, B4GALNT4, SLITRK4, DCHS1, OLFM2, PPP1R1C, DSC3, CDKN2A,
FAR2, SBDS, ZBTB18, PTGER1, DDX6, C1D, SLC25A6, ADAMTS10, PACSIN2, CELF3, ENTPD8, TMEM87B, CST3, SSC5D, KCNH2, ID2, ATXN1, MYCBP2, RSRC1, PCBP3, GPR173, SPRED1, ADGRB1, EPB42, CTDSPL,
TAL1, GTPBP6, BOC, ZBTB2, TMEM253, LSAMP, TMUB1, CALY, GRIN2B, PRRT4, ASAP3, SYCP2, TTC9, VCY, RAMP3, DLK2, KRTAP10-11, DBN1, TRIM3, ASH1L, MSTO1, LRRC4B, STX1A, B3GAT1, PPP1R1B,
CHRNE, DPCD, COL6A1, ZNF703, SMIM44, UBQLN4, GMEB2, SCAI, TCN2, PES1, PPP1R2B, KDM5B, PRSS33, IGLON5, HSF4, PNMA6F, SIAH3, NSD3, ASMTL, CHKB, RFPL2, ABL2, SLC39A13-AS1, DLGAP3, UBIAD1,
RUVBL1, ATRX, PYM1, CBX4, SYNCRIP, BCL11B, TNNI3, UPF2, BAG6, FIGNL2, HSPG2, OPN4, ERLN, LAMC1, CSNK2A2, FOXP4, FAM168A, GALNS, ARPIN-AP3S2, SH3BP4, TMCC1, TCF7L2, MAP3K12, SH3D19, PIP4P2,
HRNR, CEP170B, KLHL26, LONP1, GALNT9, LRRC27, MAOA, DKK3, HOXC8, NRAS, FGD3, TMSB15C, CHD6, LOC102724560, LGALS12, PGAM4, COX6A2, CSNK1D, RPH3AL, ZNF784, PANX2, PPIP5K1, FEM1C, SV2A, TRPM5,
KLK6, SLFN11, PDGFA, SYT15, CDK6, GATD1, USP17L30, KRTAP10-4, FSTL3, GDF11, LGI2, ZNF787, TMPRSS9, ZNF827, RAB6B, LRRC42, TLE2, PRDM6, TGFBRAP1, CD209, KCNQ1, TPRX1, AEBP1, DENND4A, ASPG,
CDIP1, KLF12, ZDHHC11B, MKNK1, MOB3C, KLHL21, FBXL3, RRP12, POU3F3, FADS6, CXXC1, HCN2, CACNA2D3, AKT2, ULK4, KCNN4, MMP23B, TVP23C-CDRT4, LAMTOR3, TUBA1C, PAXX, WIPI1, KRT3, CMIP, GPR153,
NFATC1, GOLGA6L22, CEP95, TSPY10, ABCA4, NBPF10, TMSB15B, FBXO36, RAPH1, PABPC1L2B, RBFA, DDN, PLEC, MEMO1, MYL6, KRT2, PFKL, NPY5R, C3, TMEM119, LMNB2, SMARCA1, DDX19B, AARS1, ISYNA1,
GPC1, MECOM, TNFRSF8, ARHGAP39, HMGA1, COL4A3, APOM, FMNL3, ZNF148, JAK3, ADD2, ANKRD11, COL5A3, COX6B2, CHCT1, NKAIN3, POLR2J, MAGEA3, PMEL, BPI, CCNQ, PRICKLE1, ORC4, IFT25, GAL3ST3,
NME3, TNIK, NUCKS1, PNMA6E, TBX2, CHST9, EDF1, CLSTN1, NRXN2, FBXL15, RPUSD1, CACNG6, TMEM120A, ZSCAN22, DAZ1, PNPLA3, SHD, COL4A4, FAM217B, USP17L26, PTGIR, ITIH5, SLC4A1, DERL2, SPG7,
TXNL4A, FBLIM1, PHF21A, AP4M1, URB2, PEG10, SGCE, RAB5B, MSH5, TMEM184A, NUFIP2, FUT7, CD55, KRT76, TMEM175, ELF2, VCY1B, SMAD7, MMP9, OVGP1, TCEA3, TNFSF14, ANP32E, MED16, EDN3,
ANKRD50, CABIN1, UNKL, DAZ3, SRFBP1, MAB21L4, AGPAT3, GLS2, KCTD9, CSNK1E, ANKRD29, STK32C, STRN4, CBX2, COPB1, PNMA5, MB21D2, MIS12, CHST13, BMP2K, USP17L25, LGALS7B, TAF5L, TCEA2, SEC14L3,
CD5, SPIB, SP4, GAK, MFAP4, HDAC7, FANCB, ZFYVE1, MOSPD2, CERS1, SSBP2, ELFN1, SLC25A23, TNXB, PITPNM3, USB1, FBXL16, NTNG2, ACTN1, CHTF8, DERPC, TPSG1, ADCY6, MMP17, SEMA4G,
USP22, TIE1, AP3B1, CACNB1, POC1B-GALNT4, SOX18, GPRIN1, ZNF337, GRID1, ZNF605, CHFR, UBXN6, MRPL30, TMEM255A, RHEB, RASSF3, TAGLN2, ARID5B, MAP1LC3B, SPIN2B, PRDM10, ARFGEF1, TNFRSF1A, PGBD5, RNF24,
JAZF1, USP12, MAP3K9, HOXB9, ETV3, CASKIN2, GRIFIN, CT45A10, RARG, LRRC3C, NTRK3, FAM171A2, KRT77, MARCHF9, RFX7, HPSE2, TRIM46, USP17L28, USP17L5, USP17L29, USP17L27, PRSS51, HR, HNRNPC, ONECUT2,
IGDCC4, CNOT6L, ILRUN, SLC2A12, GLB1L2, CAMKV, FRS2, LRRC75B, NBPF20, ZFR2, SDC4, SULT1C3, RASA4, RASA4B, CD300LB, NPIPA8, TEAD3, PLEKHA7, SQLE, CACNA1H, LRFN2, UFSP1, WNT6, FHIP1A, PATZ1,
AMDHD1, FOXP1, CD8B2, LAMA1, TFAP2A, VEGFB, NPAS2, GOLGA6L25, ASTL, ATOSB, SLC38A2, CLASP1, COBL, ACADVL, CT45A8, NOTCH1, PIK3R1, SHC2, PIM2, ACYP2, MAPK8IP2, FRRS1L, MAGEA2B, TRPV4, SNAP29,
CCDC158, NUDT11, KLK5, C1QTNF12, RFX8, ZNF77, CSNK1G1, HSPA1A, MED13, TMEM271, PTHLH, ZNF592, CDKN2D, MAX, SCAMP2, VANGL2, RGS18, CLMN, RAB40B, UBR5, LRTOMT, LRRC51, CDH15, ANKFY1, ZBTB20,
ARMCX2, STN1, DPEP2, UNC13D, GPR162, CIB3, SLC30A3, RSPO3, SLC7A3, CHUK, CORIN, CLEC16A, ACVR2B, DNAJC14, TFR2, ALPP, TSPAN18, PTPRN, RBSN, XPO1, CAPRIN1, RAPSN, CXCL12, STAC3, WNT10B,
PLA2R1, N4BP2, ACVR1, ZNF467, IFITM5, POLR2E, SUMO2, HCST, SLC44A4, TMEM18, H4C15, POLR1A, SMIM17, CCDC185, BAIAP2, VAMP2, PACSIN1, DOCK11, PSME4, ARF3, NKX2-8, MAG, NFE2, COPZ1, ITGB2,
MEX3A, BAHD1, TTC28, SH3KBP1, SSC4D, PTGER4, DLL3, SACK1E, STAU1, DOK4, IRF6, RORB, AP3D1, USP17L22, USP17L20, AGPAT4, USP17L15, SOS1, USP17L24, RET, NAB2, SLC1A4, MBD5, FST, ATP2B4,
GFI1, HNF1A, LEP, NTN4, VKORC1L1, SEMA7A, LFNG, RBM4B, NUMA1, SNX33, SFT2D1, AHDC1, DPEP3, ARMCX6, CDYL2, CHRND, STMN4, EPHX2, GLIS1, KMT5C, KCNJ11, SMURF2, WASF2, PARD6G, BEND3,
MAPKAPK2, HS3ST3B1, OR6J1, GPR132, MRPL41, KRTAP10-10, SLC17A5, SCUBE1, TSEN54, ZDHHC15, HDAC5, ZNF212, SPACA5, DGKI, ZIC1, HOXC11, RBPJL, SYT5, OGFOD3, L1CAM, NBPF15, HEXD, NTSR2, NXN, PLA2G2C,
CAMK1D, TTC7A, TFDP1, SYT2, ABI1, OSR1, TRIM29, DYNC1I1, LMNA, RAD21, RHOG, PRDM8, ACVR1C, GDPD2, INTS5, EZH2, SMYD3, SKIDA1, KIAA0753, TXNDC17, IGF2BP2, SLC9A7, IFI27L2, USP49, KRT24,
CAMSAP3, DZIP1L, FLII, NDUFA10, TMTC4, NOTCH2NLB, TMEM200C, PUS1, KRTAP12-3, MBOAT2, SLIT3, ATXN3, SRCIN1, ZFHX3, TEAD2, SETD5, RMI1, MYBPC2, MAGEA4, SPPL3, ST8SIA3, LMX1B, NOL4L, CETN3, METTL27,
SLC16A6, KCNB2, POGZ, DEFB119, YTHDC1, WNT10A, FKBP8, ACAN, ACTR6, GABRG1, PHKA1, ZNF384, CRLF3, GINS1, ABHD12, STON2, KPNA4, SRP54, IQSEC2, MEIS1, KCTD11, USF3, UNC13A, CYTH3, PRND,
SNX12, SNAI1, PCDH11X, MFSD12, CFAP410, RAD21L1, IQANK1, USP54, WNT1, RGS17, ARFGAP2, KCNK13, MAGEA12, CSAG1, CREBBP, HAND2, ALAD, YBX2, MTRR, CLIP2, PER1, GLI2, ATG16L1, SMIM1, HSPA1L,
GGTLC3, SH3PXD2B, GRIPAP1, CTXN1, IDI2, STK32A, MACIR, FTL, MYL9, MEX3B, USP13, NALCN, DNAH3, ZNF146, HBA2, GGA1, KCTD10, UBE3B, NOTCH3, FDXR, NCBP3, SOX9, AMN, BEST1, AKIP1,
DENND2B, ATG9B, USP17L23, SULT4A1, NONO, RARRES2, TRIM63, CNTFR, BRD10, MLLT11, APBB1, SCAF4, EDA2R, LRPAP1, ZNF275, MYO18A, CSRP1, DNM1, SP9, SOX13, FNBP1, RAX2, SPDYE10, SPTB, WNT7A,
ZIC2, SCT, NTN3, NUMBL, LRIG1, TCF3, SPTSSA, LRCH2, ZNF333, PAGE1, NPC1L1, KIAA0319, ADGRE3, SLC6A9, BRCC3, SYT13, BCLAF3, GRIP2, PHF23, TCEAL6, PKMYT1, APOBEC1, SORCS3, APBA1, ARHGAP9,
L3MBTL2, MYH7, TLCD2, CRHR2, ATP2B3, MARVELD1, SERPINA9, LOC390937, HDGFL3, KCNIP2, PCDH1, KMT5B, SDK2, KIRREL1, GPR143, FCER2, KISS1, CCDC57, GNPDA1, PPP1R1A, MEGF6, KCTD7, PRSS56, SPG21, ZNF768,
GOLGA3, ADGRL1, B4GALNT1, FBXO46, KPNA1, RELL2, ELOVL6, GPR139, POTEB3, ZNF566, SDC1, PRKCE, CEL, TMEM130, GDNF, COL11A1, FN3KRP, FTSJ1, TAF9, AK6, YY1AP1, ZNF791, LOC102724428, ZNF846, MTDH,
HNRNPR, RYR2, RAB30, POMGNT2, MAPKAP1, KRT10, SLC39A5, WRNIP1, BRD1, MROH6, RBMY1D, SCX, GEMIN7, BICD2, SBK2, CDX1, CHRM1, GIGYF1, HOXC6, LDB2, HDHD3, MRPL24, NDUFA11, MMACHC, ZNF667,
ZDHHC20, KRT13, STX5, ATXN7L3, POLK, DGKD, MAFG, PRR36, AKT1, ATXN2L, SYT6, NCOA3, SNTA1, GPR161, CLINT1, ZIM2, DNAJC24, PEG3, DCDC1, ANP32A, CRTAC1, ZNF630, C1QTNF8, EDC3, FOXP2,
DMTN, NCKAP1, SFMBT2, SMIM10L2B, USP17L10, BRD4, KAT2A, SUSD6, ZBTB17, BEND2, TOX, ICAM5, ZNF557, MBD3L3, ARHGAP12, KIAA0930, ELOVL2, NTAQ1, H3C7, PI3, ULK1, RGS9BP, ZNF443, CFAP20, SETDB2,
KRT5, TMEM59L, TRERF1, SH3BP5L, OCA2, NCOA2, AK3, CFAP45, CLDN7, TELO2, LCORL, ARHGAP35, KCNH8, PYCR2, DDX18, LAMTOR2, TRARG1, TNR, GGPS1, RORA, FBXO3, IGF1R, MPZ, PRPF31, BTC,
RBM10, CRYBG2, COPZ2, KNDC1, GABARAP, SHROOM2, YWHAE, EPS8L1, DUOXA1, KRTAP5-4, KMT2C, PIP4K2B, TAOK3, RASGRP2, FAM20C, BLACAT1, FXYD6-FXYD2, ARHGEF15, PCDH11Y, HELZ2, ELL, CDC42EP4, USP35, PER3, ZNF524,
PCYT2, WDR81, ZFP36L1, CAMSAP1, AKAP8, ATP1B4, HDAC3, HMGA2, LOXL4, CD99L2, FAM13C, NHS, ARL17B, RUSC2, ZMYND10, IRAK4, PUS7L, EML2, LMF2, UGT1A1, SRRM4, ZBTB9, C1QTNF6, NT5DC3, CADM3,
GJA4, TJP2, UBE2S, ADAM33, ZMAT3, EPHB2, MYBPH, PRDM12, FGR, ASGR1, ST20-MTHFS, RGS16, DHX15, SAP130, TMSB10, DDAH1, RPL36, SEPSECS, MCM7, UPK2, PLAG1, MIER2, SERINC2, FN1, EEF1A2,
SFTPD, SLBP, LRRC56, IFT46, ACE, TMEM160, PCDHB16, ADI1, BCL3, DAXX, CPT1B, PDE4C, TSTD1, PJA2, USP17L21, PHF21B, USP17L12, USP17L11, EIF4E, NBAS, GLRX, CRLF1, WNT16, SLC36A4, CAB39L,
ZNF799, SEMA5A, AHNAK2, LIPT2-AS1, GJB2, SSX2IP, IPO8, ANXA6, KCNQ4, NNMT, NLRP5, ANKRD18A, HYCC2, LCNL1, SYNRG, TSNARE1, FAM171A1, ATAD1, PXDN, EFNA1, PLCB3, TNNT1, MAPK3, PKN1, SNX4,
EZH1, TCFL5, S100A14, CBL, ENAH, USP17L18, AKT3, TFPT, ZBTB22, BMF, HSD17B14, ACOT12, SH2B2, PKD1, SLC6A3, TRPC7, CLDND2, RCOR1, FSTL1, SOBP, UNG, AMH, CEACAM20, PPP4R1, CHRNB4,
BLOC1S2, PPP1R9B, ISY1-RAB43, HMGCL, CHEK2, GPR52, RRAGD, CCDC88A, LRRFIP1, KCTD21, USP34, LY6H, SST, SLC26A1, CDH17, NBPF1, ZNF529, TMEM275, PRR12, MPPED2, NLRP3, WNT4, ZNF385A, TMEM117, PRKAA1,
SPMAP2L, PRRT1, LYNX1, INPP4B, SPATC1L, TUB, FAM90A24, NTN5, CCN3, CTIF, GPANK1, CYP27C1, ZEB2, PPP2R5E, RBMY1J, FNDC5, NOL4, WNK1, IRF2, SLC6A17, COMMD7, KRTAP5-1, EHMT2, GPRIN3, PRSS12,
CRYGN, PLCB2, PHGR1, EIF4EBP1, IL20RA, NEMP1, ALPG, TMT1B, CHIC1, DUOX1, KCNH6, NAPSA, TMIE, GATA1, ETV4, CXCL6, PEAK1, FAM236B, UNC93B1, USP17L13, METTL17, CNOT12, CLCN1, CCKBR, KRTCAP2,
UPK1A, LARP6, CXCL1, UNC5CL, ZNF274, POTEI, DPYSL2, PNMA2, ZNF442, TMC6, ACKR5, GAPDH, MCF2L, CACNA1S, STMN1, SFMBT1, KCNC2, BCL6B, PKLR, PYGM, KCNH3, THOC3, SALL1, ETF1, PFKFB3,
RALGAPA2, JRK, SLC6A16, APOO, KANSL1, SUPT3H, NMT2, PPIL4, HSP90B1, CLDN9, PNPLA1, PRPH2, BCORL1, PTPRCAP, NKRF, DMPK, CHTF18, NRTN, UBE3C, TSGA13, CNTN4, ERFE, SMARCD2, DUSP8, ZNF395,
JMJD6, IRS1, MIDN, RLBP1, FKRP, ZNF804A, PIGS, FBXO44, PEBP4, RIMS1, ADM5, SAMD11, HMX3, CA10, ATP4A, DIP2C, ERO1B, NUDT16, PIKFYVE, TFE3, SEPTIN6, ITGA5, TUBA1A, ARHGAP20, RASGEF1A,
MERTK, BTBD2, FAM236C, FAM241A, PIGU, HERC1, TNFRSF25, FXYD3, TMEM200B, LAPTM4A, CDON, PRKCA, TREX2, AQP5, FAM120A, CELSR3, PPP1CC, CHKA, KPTN, SHISA9, TTC7B, RIPK4, RASAL3, KRT17, CTCFL,
ZNF382, SNX14, C2CD4C, CT45A7, PRKAG3, PRKG1, ANKRD13B, CBARP, HNRNPL, SPPL2A, SUN1, NKX2-1, CIMAP1B, CFAP90, ADCK2, LMBR1, LHX9, CX3CR1, BCOR, IQCN, CPLX1, ACOT7, LCN12, LMTK3, PPIG,
CASZ1, FGF19, RBMY1B, KCTD17, DAPK3, CPNE1, DGLUCY, RRAD, GJD3, KCNQ3, ZFAT, TYW1, DUSP13B, HACL2, ADAMTS4, H2AB1, ANKS1B, CYTH1, HMG20A, HDX, FAM193A, ADCYAP1R1, VPS26C, NCKAP5L, KIAA1755,
TCEAL5, USP17L19, CFP, FGF14, SLC39A11, HYCC1, VWA1, ZNF629, SP7, BLCAP, HDAC8, CR1, BNC2, NKAIN1, PDE2A, SHOX2, SNAI3, STX2, DYRK1B, MARCHF5, DOCK6, CBLN1, PLTP, PALM, KANK3,
VPS26B, GREB1L, ZNF296, MCRIP1, UBE2L5, CHST1, EXOC3L2, NPLOC4, IFITM10, ISM1, MNT, TMTC1, COG1, ACSL6, U2AF1L4, HMGN1, NKAIN4, MYT1L, ARFGAP1, SAMD10, LMCD1, SBNO1, RAET1E, COL11A2, PBX2,
SCYGR6, RPRD1A, CPSF7, SDHAF2, MALSU1, FBN1, KRT14, REV1, JADE2, AUTS2, FXYD7, RYR3, CYRIA, RNGTT, SMG5, TMEM79, HRH3, TM6SF2, CNKSR3, CERKL, GPSM1, NCOA6, SBF2, RAB20, SELENON,
IL34, AXIN2, DTNB, HAP1, HLA-C, TSEN34, CPNE2, RRBP1, SATB2, POLE3, AGBL4, GIMAP6, ELAVL4, RRAGC, XKR6, NFYB, SDC3, DNAH2, ABCF2, H2BC6, SPTAN1, DCAF5, TAC4, HYAL3, NAA80,
PPY, KRTAP5-2, ZNF329, GRINA, SVIP, SRSF1, IL27RA, LPAR1, RIPK2, GPC4, KCNH4, ALKBH6, ASXL1, RPRML, POLR3H, LCN10, SLC41A2, ALKAL2, GOLT1A, ENG, TMEM256, CWC25, MEGF11, CYLD, IMMP2L,
SGCB, NR4A3, YES1, MYBPHL, SCARF2, QKI, INPP5A, PML, GGACT, DDTL, CCDC86, P2RY8, UQCC5, WFDC5, EPPK1, DMBX1, CRIPTO3, SAMD1, MAP4, ZFPM1, RAD17, DSCAM, CALB2, WNT11, HPS1,
FKTN, PSMC6, BRWD3, SLC25A29, ERCC8, NDUFAF2, CHCHD1, ISL2, PPIH, KPRP, EPOR, PITHD1, SCYGR3, ATP5F1D, TTLL6, INO80, PAFAH2, HBA1, ADAR, TLE3, SAR1A, PVALEF, ZNF462, FBP1, HMG20B,
PRR19, UBE2H, COL7A1, SMAD9, HOXB2, LONRF3, ZNF692, DPPA2, KRTAP10-12, GPRIN2, UBE2L6, UNC119B, ADARB1, DCUN1D3, ERI2, STAC2, TIMP2, TCEAL8, PPFIA2, ELP5, CERS6, CLOCK, SPTBN1, TP53, C1QTNF5,
CFAP61, ALKBH4, LRWD1, DOK2, SELENOO, IL2RG, ALS2CL, CAMK2G, CLPX, NDUFB8, ZNF260, NUDT4, TMPRSS4, FANCE, PSD4, NPIPA2, KLF10, KLHL30, TAMALIN, SART1, CYP2F1, HOOK1, PKP3, TLE4, NHLH1,
CYS1, SPATA31A3, OVOL2, DRC4, LARP1, RRS1, TFAP4, DACT3, CREB3L2, PRAM1, TMEM88, FLOT2, RPL15, STK39, ROPN1B, SLC6A20, FGF3, GCDH, HOXA10, ADAM11, SEBOX, HOXA10-HOXA9, PSORS1C2, POTEG, NUAK1,
ATP5PD, RAB29, TNFRSF4, GPR3, TEX9, SORCS2, MBOAT1, NEUROD1, FLT4, SP8, TRAPPC14, RTL10, PLA2G4F, CYP2B6, RCC2, DIDO1, ST3GAL2, SLC48A1, TMEM234, CAVIN1, KCTD15, TPPP3, PSMG4, CCSER1, PLCH1,
NCOR2, JAG2, ISCA2, TUBB2B, MEAF6, EMP2, CIZ1, RHPN2, GMFG, FASTK, ASPA, CLEC12B, SH3BP2, CA14, RABEP2, AFDN, SPRR5, IP6K1, G0S2, ADAMTS20, HAUS7, KCNT1, SEL1L2, HNRNPF, FLNC,
HS3ST6, EIF3I, FAM171B, DENND1B, ANKRD35, FLCN, KDM6A, COL8A2, VIPR2, NIPBL, AGRN, TSC22D4, BHLHE41, TAPBP, PSG2, SLC43A2, RAP1GDS1, NLGN2, DHRS3, HBEGF, S100A5, NAA38, JAK1, MPP3, VPS37B,
SPNS2, BCL7B, CDC37, HOXD3, SCML2, NRBP2, SIRT5, KCNJ4, ARHGDIA, OR2A5, LRRC75A, USP17L1, ZNF484, GFPT1, RAB3IP, STOML1, TOX3, PEA15, TRIM6-TRIM34, CSRNP1, RIPOR3, PSG8, ARL4C, COMMD3-BMI1, ALOX12B,
CCNI, CACNB4, ALX4, SLAIN1, B4GAT1, RASSF4, CDK4, RFX4, ADH5, SPOP, INTS3, STAT3, ANHX, GFRA3, PPP1R13B, LRRC59, SAP25, IER2, STX10, GID4, NEDD8, NEDD8-MDP1, CADM4, ZNF850, EMX2,
ZNF783, ARHGEF2, MAP2K2, BBLN, SMAD6, PSMC3, CST5, CUX2, RYBP, MYLK, OPN1MW3, FAAP20, ZNF649, YLPM1, SLC41A1, NAT8, DNAAF8, PIEZO1, CIBAR2, USP15, MMEL1, ZNF44, HOXB4, TPTEP2-CSNK1E, ATP8B2,
FAIM2, ARHGAP21, RIMS3, SLC5A7, GAST, NGF, PLCD1, MEF2D, WAS, GDF6, DUSP29, PTF1A, ZBTB41, PPIE, SLC32A1, NEURL4, RGPD6, PLXNB1, BHLHA15, LCAT, S1PR2, H1-3, CABLES1, APH1A, CNTNAP1,
SDHC, GFRA2, SDR39U1, EPHA10, FOXD3, TMCC3, NUDT3, KRT78, FAM90A12, APOC2, ACKR1, RAVER1, SH3TC2, MTCH1, HNF4G, CDC25C, NDUFB3, WNT3A, MEIOC, PAXIP1, TNFRSF12A, NAT9, COIL, STAT2, HSD17B4,
RBFOX2, TEX22, RGS19, PIANP, TXNDC11, OPRL1, REPS1, USP17L17, DTX3, LRRN2, KIF21B, PVALB, AIFM3, BACE2, CNGA4, FHIP1B, GORASP1, MMP28, SOX15, POLR2J2, CREB3L4, NDUFAB1, PABPC4, CWF19L1, ADAP1,
LENEP, SLC51A, ZDHHC19, PFAS, CDH5, KRTAP10-8, MSLN, SH2D6, ATF6B, AOC3, COQ3, HJURP, PANK4, ZNF875, RHOD, MCOLN3, AP3B2, CSK, SCYGR1, FLT1, PEMT, IFT81, N4BP2L1, PPP1R14B, PXMP2,
CARD11, NPTX1, LY75-CD302, MZT2A, PHLDA2, REL, EPN1, ING4, TGFBR3L, PDZK1IP1, H2AC19, RBM24, NGB, GNG12, ALYREF, MUC5B, SPAM1, CCDC9B, BLTP2, IL11, HOOK2, BPIFC, METTL14, SLC30A2, COL1A1,
GK5, LPCAT4, SNX32, SZT2, MED8, TRAM2, TSG101, ZNF16, KYAT1, SLC18A2, DBR1, B4GALT2, EIF3E, HOXB3, HOXB6, EMC2, TNFSF4, KIAA2012, CXCL11, ELOB, FUT1, FGF21, CCDC102A, DIPK1A, TRMT2A,
LUZP2, PLA2G3, CNBP, HYOU1, PARP10, CORO1B, RNASEH1, TMEM41B, SANBR, DHH, IRF2BP2, ALDH9A1, UNC5A, EIF5A2, ABCD1, PRIMA1, NATD1, SETD1B, KRTAP5-7, ADAMTSL1, LMO2, ARHGEF7, MELTF, INSM1, UHRF2,
PRPF38B, PLPPR3, WDR86, CORO1C, CSMD2, SMN1, TEX54, TAPBPL, SLC15A3, MYLK3, UBE2M, TKFC, EGR3, ESF1, AURKAIP1, SEL1L3, SLC7A4, SNPH, RNF128, KCNC3, TTF2, ELMO1, RHOBTB1, TMEM237, SCAF1,
STK40, SFTPA2, REEP6, MED9, BATF3, ZDHHC9, ZBTB12, MAP3K1, RAB11FIP5, TSPAN9, PSMA2, NFRKB, MRPL32, COL18A1, ARHGAP28, ANK1, EFS, PPP2R3B, TRIM16, GNL1, ZFHX2, THTPA, ACAA1, NPM3, FAM131B,
MAD2L2, KRABD3, FAM89A, TSSK3, FBN3, WDR47, ZSWIM6, PLD6, RPAP3, AMFR, SLC35G5, ATOX1, TXNDC5, AMER1, NPAS4, PLXNB2, LARP4B, EMID1, GIPC1, MYO9A, LYNX1-SLURP2, SIX5, CEP55, PDGFC, SPATA12,
VCPIP1, PLEKHF1, JAM2, NDUFAF3, ANGPTL4, DCP1B, CD247, ANKS3, DQX1, IFI30, CCM2, CCT3, PGAM2, LYPD5, ZNF283, CDKL5, VWF, SPINT4, ALOX15, NEFH, CLCN4, MYO3B, TREML2, STX1B, EFNB1,
MYCBPAP, TACC3, ARSI, XKR7, SLC19A1, SRY, MNMIP1, ZMAT4, MRPL38, LRRC49, RGS12, SLC24A1, BCAN, DRC11, DEFB116, NRGN, MS4A4E, GRID2IP, ZNF671, SUV39H2, GTF2B, PRR32, UCMA, USP32, MYL3,
ARID3B, FAM90A11, COMP, VAX2, PITPNA, ZFP36, MAP4K5, KLF1, GPRC5B, ENDOU, NAV3, OPN1SW, TANC2, RFX3, GJB3, CCDC60, KHDRBS1, SLC38A12, NACAD, SLC7A14, HELT, MACROH2A1, KCNA1, PSMD13, ENSA,
SIRT3, C1QC, TTC16, CHI3L1, ZMIZ1, CPOX, MAGEA9, ANGPT4, CCDC187, SEC14L2, LPAR2, PCBP1, SELENOW, GK, TEX2, CNMD, ARCN1, FGF6, RGL2, CCDC93, TBC1D22A, RBFOX3, CDK2AP1, GPD1, BRIP1,
HSPA8, PHF12, KIAA0040, ACP7, CPSF4, MKLN1, SLC1A2, ODF4, POLE, SBNO2, ARL5A, MRPL34, TYROBP, KLF16, ADGRG6, CCDC92B, USPL1, AFAP1, ZZZ3, KCNC4, SAT2, CYP51A1, RIC1, LOC107987479, FAM219A,
OVOL1, GNB1L, WASL-DT, GBX1, AGAP3, DDAH2, SERTM1, SUSD5, SMIM5, HAO2, DCAF1, TLCD3A, CIMAP1D, FBXL20, TMEM61, CLTCL1, EIF3J, WASF1, CDC40, TUFM, DHCR24, LRP12, OR5M1, FAM241B, DENND4B,
OMP, CCDC15, PYDC1, CALCR, CDC42BPA, AK7, BICDL2, KLHL14, CCRL2, NOTCH4, WNT7B, ATP6V1E2, SHMT1, ETV2, SFXN3, PTCHD1, CFAP95, LRRC4, ECE1, ADAMTSL5, CCL7, CFL2, ZBTB7A, CHRNA2, SCARF1,
MMP16, OSBPL11, DIPK1B, PRKN, NKX6-2, KRT18, ARHGEF16, SOX1, AACS, ZC3H7B, ADSS2, ANTKMT, MIURF, SH2D3C, NOL12, MDM2, RPS6KA5, SCPEP1, PEX11B, NFE2L1, WNT2, ANAPC13, NDUFS8, ABCC12, POLG2,
CARMIL2, STK10, PRSS35, TNNT3, MOSPD1, SLC25A37, PSMG2, RAB22A, SPIRE1, VEZF1, FAM124A, MYORG, SLC29A2, ARHGEF25, DNAAF3, ASCC3, ZDHHC3, AK1, FOXO6, ASCL1, GALE, PTPRS, FAM25G, KRT79, STON1-GTF2A1L,
ASB2, EPB41L3, LSM5, AVL9, RNF19B, PCSK4, TOB2, ZNF521, MAOB, FRMPD3, MSL1, SAMD14, TRIM61, AK8, CACNG3, TNS3, CEP131, RASA3, SFXN2, TMEM151B, ZIK1, CRTC2, SLC35D3, SPIN3, ARFGEF2,
PNCK, TRIR, COX10, ATPAF2, MICALL2, FANCI, MYOZ3, UNCX, VSTM2L, TIPE1, NALF1, XK, CCNE1, E2F2, TRIM62, LTN1, SLURP1, MARCKSL1, GPHRA, VAV1, PAPLN, CTSH, ARHGDIG, AMER3, SMG1,
MNS1, SATB1, FBL, SOST, RBM12, GSPT1, RHEBL1, ANXA7, PLCD4, TTC9B, DGKQ, IDUA, CCER2, RNF157, PLEKHO2, KLF6, VSIG2, TRPC1, TBXT, GPR17, ZFP37, COLQ, RELL1, MED13L, MGST3,
FOXJ3, LINC02610, FADD, DNMT1, LLGL2, ANG, DLL4, PIGA, NIPA1, ASMT, EBNA1BP2, FAM43B, PCP2, B3GNT4, ESM1, DPY19L2, AKIRIN1, ZMYND15, RAB4A, BCL2L12, F8A1, TREM2, F8A2, CKMT1A, LDHD,
IZUMO1, CXCL16, TEX29, PRR23A, MRPS22, CCDC166, SNTG2, PGAP3, TVP23A, FAM167A, SLC4A8, CEP72, APCDD1L, ERAS, ADCY4, MDGA1, CHRAC1, TLR9, SYP, KLHL31, CPAMD8, DVL2, TMEM102, PLK5, DIPK2A,
POC1A, MOGAT3, ADAMTS3, GARIN4, PRDX5, ZBTB45, SLC2A5, MMP24OS, PHF2, TAC3, EXOC5, CLCF1, DPYSL4, UPK3A, CDC50A, AP5M1, DUSP4, TAF11L7, SEC22C, SLC12A7, GABARAPL2, SHANK2, GFY, SLC24A4, PTH2,
WIPI2, PI4K2B, LMTK1, GGTA1, SMIM43, ZMYND19, ANKRD30BL, MAN2B1, CTPS1, RNPC3, WDR83, NCALD, NDE1, SYNPO, UBQLN1, FZD2, TRPV3, ATP9A, OBP2B, MARF1, MARCHF8, SNAP91, KIF3A, FAM193B, ZNF625,
GNG8, VCX, DTX1, PPM1F, FAAP100, DLGAP4, AQP7, VPS37A, DBNDD1, THAP2, RING1, SPATA2L, PAX7, TIMM21, KCND3, TMEM35B, CATSPERZ, SLK, HMGCS1, SLC8A2, GAD2, GMNN, KRT36, RELN, CCDC186,
KLHL5, PSMB11, EIF3CL, GPR183, FGFR2, CDK5RAP2, ARID4B, SPMIP2, FTCDNL1, MACROD1, TMEM204, ARL6IP1, NDUFAF5, GIT1, KISS1R, GNAQ, UCK1, BARHL1, S100A12, TMEM161A, DNAJB12, FXYD5, METTL21C, ESAM, XPR1,
EIF6, ATP8A2, SLC35G4, ELOVL1, SDCCAG8, SULT2A1, ADAM9, TM2D2, PANO1, BDNF, CACNA1E, UBE2E2, KCNA7, MOB2, UBTD2, AAK1, TMEM91, ZNF445, SAMD4B, HSCB, PHGDH, S100A10, SHISA7, HACD1, ASIC1,
CYP2D7, ANKRD33B, HUWE1, KRT81, IER3IP1, SUPT20H, USP17L4, HHIPL2, RAB2B, TNFRSF13B, MAF, STK24, GKN1, ID1, POLR3G, VPS29, ZNF236, AUNIP, TNFRSF14, KIDINS220, DRD2, SLC12A4, FBXL8, GJA3, RCC1L

Gene list: RREB1
ras responsive element binding protein 1. The protein encoded by this gene is a zinc finger transcription factor that binds to RAS-responsive elements (RREs) of gene promoters. It has been shown that the calcitonin gene promoter contains an RRE and that the encoded protein binds there and increases expression of calcitonin, which may be involved in Ras/Raf-mediated cell differentiation. Multiple transcript variants encoding several different isoforms have been found for this gene. [provided by RefSeq, Dec 2009] (NCBI Entrez Gene Database, 6239)
Link: https://ncbi.nlm.nih.gov/gene/6239
